GO term: detection of ethylene stimulus
Species: Arabidopsis thaliana
Database: Gene Ontology annotations
Description: The series of events in which an ethylene (ethene) stimulus is received by a cell and converted into a molecular signal.
Identifier: GO:0009727
Synonyms: detection of ethene stimulus
Parent terms: is a detection of hormone stimulus; is a response to ethylene
Aspect: biological process
Evidence codes: IDA direct assay; IEP expression pattern; IMP mutant phenotype

Genes annotated directly (3):
- ETR1 (Signal transduction histidine kinase, hybrid-type, ethylene sensor): acts upstream of or within, IMP PMID:9974395
- KNAT5 (homeobox protein knotted-1-like 5): acts upstream of or within, IEP PMID:16463096
- ACO2: acts upstream of or within, IDA PMID:10409511
